Set: P53 UP XRAY
Species: Homo sapiens
Database: SignatureDB (Staudt laboratory)

Genes (16):
- BTG1
- BTG2
- CCNG1
- CDKN1A
- DDB2
- ENC1
- FAS
- IER5
- MDM2
- PCNA
- PMAIP1
- PPM1D
- PRKAB1
- RRM2B
- TRIM22
- XPC
